# Kindler epidermolysis bullosa ORPHA:2908

Organism: Homo sapiens
Source: Enrichr library Orphanet Augmented 2021
Set type: genes associated with a disease
Resource: http://www.orphadata.org/

Genes (101):
ITGA3, DDAH1, PERP, KRT19, ASS1, TEAD4, ID1, CLDN12, PTPRF, CCND1, CLDN4, MISP, LAMC2, PLS3, GJB3, EPB41L1, SOX9, SDC1, SNX7, MAL2, SDC4, CLDN1, GRB7, NHSL3, TOM1L1,
SH2D4A, SERPINB5, ARHGEF16, CTTN, FLNB, SACK1B, CARD10, AJUBA, ADGRG6, MID1, S100A16, MYO1B, BAIAP2L1, EGFR, RHBDF1, LAMB3, PACSIN3, CCN1, EPHA2, SEMA3F, PKP3, SHROOM3, KRT8, TNFRSF21, NCKAP1,
TMEM54, RAI14, TANC1, LAMA3, FAT1, CDR2L, PPIC, KRT18, LAMC1, YAP1, WWC1, RBFOX2, TPBG, EPB41L4B, LGR4, TEAD3, PTPN21, FERMT1, MET, SHB, SH3RF2, GPR39, GNG12, TLCD3A, LRRC1,
ALDH1A3, SFN, ERRFI1, RTKN, S100A14, KIAA1217, SLC44A3, LRP11, LRRC8E, CTNND1, IL22RA1, AMOTL2, DSG2, BCAR1, TEAD1, KITLG, ABHD17C, CD276, SH3D19, LRIG3, DSP, DOCK1, RND3, TJP1, ITGA2,
FGFBP1
